# argininosuccinic aciduria

Organism: Homo sapiens
Source: DISEASES (Jensen lab), knowledge channel; confidence from 1 to 5

An amino acid metabolic disorder that involves the accumulation of argininosuccinic acid (ASA) in the blood and urine.

Genes annotated directly (1):
- ASL (argininosuccinate lyase): confidence 5, MedlinePlus

Identifier: DOID:14755
Synonyms: arginino succinase deficiencies; Argininosuccinase Deficiency; arginino succinase deficiency; Argininosuccinate Acidemia; Argininosuccinate Acidemias; Argininosuccinate Lyase Deficiencies
Parent terms: is a urea cycle disorder
